gap junction
Homo sapiens, Harmonizome dataset KEGG Pathways

A cell-cell junction that is composed of an array of small channels that permit small molecules to pass from one cell to another. At gap junctions, the membranes of two adjacent cells are separated by a uniform narrow gap of about 2-4 nm that is spanned by channel-forming proteins called connexins, which form hexagonal tubes called connexons. (Gene Ontology, GO_0005921)

Link: http://www.genome.jp/kegg/pathway/hsa/hsa04540.html
Set type: pathway
Association: protein-pathway associations from curated pathways
Measurement: association by literature curation

Genes (90):
MAP3K2, TUBA8, ADCY9, EGF, TUBA1C, ADRB1, NPR2, GRM1, ADCY7, GUCY1B1, PRKACB, TUBB, GJA1, PDGFA, NPR1, ADCY2, HTR2C, GUCY2F, GNAI3, HRAS, ADCY8, PRKY, TUBA3C, PLCB1, ADCY1,
GRM5, EGFR, PDGFRB, SRC, SOS2, GUCY1A2, MAP2K2, DRD1, PDGFC, MAPK3, NRAS, GJD2, TJP1, TUBA1B, GNAI2, PLCB4, PRKCG, KRAS, PRKX, RAF1, ITPR3, PDGFB, TUBA3D, DRD2, PDGFD,
TUBB1, TUBB3, ADCY6, GRB2, TUBA1A, TUBB6, TUBB2A, PDGFRA, TUBA3E, PRKG2, ADCY4, PRKG1, GNAS, GNA11, GUCY1A1, MAPK7, MAP2K5, PLCB3, HTR2A, MAP2K1, MAPK1, ITPR2, PRKCA, ADCY3, CSNK1D,
GUCY2C, SOS1, TUBB8, GNAI1, PLCB2, PRKACA, HTR2B, GNAQ, PRKACG, TUBA4A, ADCY5, TUBAL3, TUBB2B, ITPR1, GUCY2D
